# YTHDF3

Organism: Homo sapiens
Source: miEAA, NPInter mature

microRNAs (65):
- hsa-miR-1225-3p
- hsa-miR-1229-3p
- hsa-miR-1263
- hsa-miR-1323
- hsa-miR-137-3p
- hsa-miR-144-3p
- hsa-miR-146a-3p
- hsa-miR-154-3p
- hsa-miR-155-3p
- hsa-miR-187-3p
- hsa-miR-18b-3p
- hsa-miR-190a-5p
- hsa-miR-190b-5p
- hsa-miR-203a-3p
- hsa-miR-2115-3p
- hsa-miR-2116-3p
- hsa-miR-216a-3p
- hsa-miR-221-3p
- hsa-miR-222-3p
- hsa-miR-25-3p
- hsa-miR-27a-3p
- hsa-miR-27b-3p
- hsa-miR-29a-3p
- hsa-miR-302a-3p
- hsa-miR-302b-3p
- hsa-miR-302c-3p
- hsa-miR-302f
- hsa-miR-3160-3p
- hsa-miR-32-3p
- hsa-miR-320a-3p
- hsa-miR-320b
- hsa-miR-320c
- hsa-miR-320d
- hsa-miR-320e
- hsa-miR-363-3p
- hsa-miR-367-3p
- hsa-miR-380-3p
- hsa-miR-382-3p
- hsa-miR-383-5p
- hsa-miR-4325
- hsa-miR-450b-3p
- hsa-miR-452-3p
- hsa-miR-487a-3p
- hsa-miR-491-3p
- hsa-miR-495-3p
- hsa-miR-513a-3p
- hsa-miR-518a-3p
- hsa-miR-527
- hsa-miR-548a-3p
- hsa-miR-548e-3p
- hsa-miR-548f-3p
- hsa-miR-548g-3p
- hsa-miR-548o-3p
- hsa-miR-548v
- hsa-miR-5688
- hsa-miR-570-3p
- hsa-miR-579-3p
- hsa-miR-580-3p
- hsa-miR-607
- hsa-miR-664a-3p
- hsa-miR-7-1-3p
- hsa-miR-7-2-3p
- hsa-miR-92a-1-5p
- hsa-miR-92b-3p
- hsa-miR-96-3p
